7-Hydroxy-4-phenylcoumarin
Homo sapiens, DSigDB

Evidence: PubChem bioassay activity

Targets (2):
- GSK3B (glycogen synthase kinase 3 beta): EC50_uM 24.61 uM
- IL1B (interleukin 1 beta)
